Organism: Rattus norvegicus
Source: Rat Genome Database disease ontology annotations
Evidence codes: ISO sequence orthology; ISS sequence or structural similarity

Genes annotated directly (37):
- Kiaa0586 (KIAA0586 homolog): ISO from ClinVar PMID:25741868
- Zic4 (Zic family zinc finger 4): ISS from MouseDO
- Cc2d2a (coiled-coil and C2 domain containing 2A): ISO from ClinVar PMID:19574260
- Gtf2a1 (general transcription factor 2A subunit 1): ISO from ClinVar PMID:25741868
- Tubb5 (tubulin, beta 5 class I): ISO from ClinVar PMID:25741868
- Cspp1 (centrosome and spindle pole associated protein 1): ISO from ClinVar PMID:25741868
- Depdc5 (DEP domain containing 5, GATOR1 subcomplex subunit): ISO from ClinVar PMID:25741868
- Tubb3 (tubulin, beta 3 class III): ISO from ClinVar PMID:18414213
- Zic1 (Zic family zinc finger 1): ISO PMID:15338008; ISS from MouseDO
- Armc9 (armadillo repeat containing 9): ISO from ClinVar PMID:25741868
- Chd8 (chromodomain helicase DNA binding protein 8): ISO from ClinVar PMID:25741868
- Foxc1 (forkhead box C1): ISO from CTD PMID:19668217
- Tmem138 (transmembrane protein 138): ISO from ClinVar PMID:22282472
- Chmp1a (charged multivesicular body protein 1A): ISO from ClinVar
- Itpr1 (inositol 1,4,5-trisphosphate receptor, type 1): ISO from ClinVar PMID:25741868
- Smarca4 (SWI/SNF related BAF chromatin remodeling complex subunit ATPase 4): ISO from ClinVar PMID:25741868
- Pdgfrb (platelet derived growth factor receptor beta): ISO from ClinVar PMID:12181311
- Chd7 (chromodomain helicase DNA binding protein 7): ISO from ClinVar PMID:18505430
- Aldh7a1 (aldehyde dehydrogenase 7 family, member A1): ISO from ClinVar PMID:25741868
- Kmt2d (lysine methyltransferase 2D): ISO from ClinVar PMID:25741868
- Zfp423 (zinc finger protein 423): ISS from MouseDO
- Pkd1 (polycystin 1, transient receptor potential channel interacting): ISO from ClinVar PMID:11967008
- Mid1 (midline 1): ISO from ClinVar PMID:15121778
- Pibf1 (progesterone immunomodulatory binding factor 1): ISO from ClinVar PMID:31474318
- Med13l (mediator complex subunit 13L): ISO from ClinVar
- Agrn (agrin): ISO from ClinVar PMID:25741868
- Pgap2 (post-GPI attachment to proteins 2): ISO from ClinVar PMID:25741868
- Setd5 (SET domain containing 5): ISO from ClinVar PMID:28492532
- Aspm (assembly factor for spindle microtubules): ISO from ClinVar PMID:19028728
- Tuba1a (tubulin, alpha 1A): ISO from ClinVar PMID:20466733
- Fto (FTO, alpha-ketoglutarate dependent dioxygenase): ISO from ClinVar PMID:28492532
- Myt1l (myelin transcription factor 1-like): ISO from ClinVar PMID:25741868
- Exoc3l2 (exocyst complex component 3-like 2): ISO from ClinVar
- Braf (B-Raf proto-oncogene, serine/threonine kinase): ISO from ClinVar PMID:16523510
- Ddx3x (DEAD-box helicase 3, X-linked): ISO from ClinVar PMID:22722829
- Ophn1 (oligophrenin 1): ISO from ClinVar PMID:25741868
- Kynu (kynureninase): ISO from ClinVar PMID:25741868

Further genes annotated to more specific terms (8):
- Ap1s2 (adaptor related protein complex 1 subunit sigma 2)
- Ccdc22 (CCC complex scaffolding subunit CCDC22)
- Cul4b (cullin 4B)
- Dok7 (docking protein 7)
- Dpysl5 (dihydropyrimidinase-like 5)
- Nphp3 (nephrocystin 3)
- Vps35l (VPS35 endosomal protein sorting factor like)
- Washc5 (WASH complex subunit 5)

Disease: Dandy-Walker syndrome
A cerebellar disease that is characterized by hypoplasia and upward rotation of the cerebellar vermis and cystic dilation of the fourth ventricle.
Identifier: DOID:2785
Synonyms: atresia of foramina of Magendie and Luschka; Dandy-Walker complex; Dandy-Walker deformities; Dandy-Walker deformity; DWS; familial Dandy-Walker syndrome
Parent terms: is a hydrocephalus; is a syndrome; is a cerebellar disease; is a Nervous System Malformations
Child terms with annotated genes: Ritscher-Schinzel syndrome (5); syndromic X-linked intellectual disability 5 (2); Renal-Hepatic-Pancreatic Dysplasia 1 (1); Dandy Walker Cyst (1)
